Organism: Homo sapiens
Source: Enrichr library Rare Diseases AutoRIF Gene Lists
Set type: genes associated with a disease
Resource: https://amp.pharm.mssm.edu/geneshot/

Genes (119):
ABO, BID, CD44, MT3, TNF, CCL2, EPO, C5, CCN2, TGFB1, C4B, NES, PTGS2, IL10, C9, MIP, CIC, MIF, POLE, TYR, STC1, CGN, THY1, ITGA4, CCL5,
CCL4, COL4A3, COL4A5, MARS1, FCGR2B, CD34, PCNA, SMAD2, KIT, CD40, GPI, KY, IL1RN, CXCR6, DR1, TG, FGF2, IL6, CR1, STAM, COL4A4, ICAM1, NMS, REN, LAMP2,
ADAM10, COL4A6, HMOX1, MMP9, CD4, HIF1A, RELA, FCGR3A, CD14, EGFR, CAST, MAL, CD28, GNS, UMOD, CRP, C3, RARA, WT1, AGTR2, ACE, CCL3, SMAD7, CD68, HP,
IL17C, IL18, ADAMTS13, CD86, SMAD3, SYK, MPO, CALCA, IL17A, HAVCR1, HLA-DRB1, CASP3, NTS, CD55, EPCAM, NOS3, SPP1, CD52, KLK3, GAN, CTLA4, BAX, PDGFB, NUCLEOLIN, FCGR3B,
HLA-DQB1, KLK1, AGT, CYBB, CXCL16, CERT1, MSC, MKI67, ANG, PDGFRB, NOS2, BCR, CD80, FOXP3, TNN, CCR6, BAD, ANGPT1, ETS1

Gene list: Goodpasture syndrome
